microRNA set: hsa circ 0016788
Species: Homo sapiens
Database: miEAA, NPInter mature

microRNAs (2):
hsa-miR-486-5p, hsa-miR-486-3p
